Juvenile Myoclonic Epilepsy
Homo sapiens, DisGeNET, curated associations

UMLS: C0270853
Class: Disease or Syndrome

Associated genes (8):
- EFHC1 (EF-hand domain containing 1): score 1.00; CLINGEN, CTD, GENOMICS_ENGLAND, ORPHANET, UNIPROT; 10 papers
- GABRA1 (gamma-aminobutyric acid type A receptor subunit alpha1): score 0.67; CTD, GENOMICS_ENGLAND, ORPHANET; 2 papers
- CACNB4 (calcium voltage-gated channel auxiliary subunit beta 4): score 0.51; CTD, ORPHANET; 2 papers
- JRK (Jrk helix-turn-helix protein): score 0.51; CTD, ORPHANET; 1 papers
- CLCN2 (chloride voltage-gated channel 2): score 0.33; ORPHANET; 3 papers
- KCNQ3 (potassium voltage-gated channel subfamily Q member 3): score 0.33; ORPHANET; 1 papers
- GABRD (gamma-aminobutyric acid type A receptor subunit delta): score 0.32; ORPHANET; 1 papers
- CILK1 (ciliogenesis associated kinase 1): score 0.32; ORPHANET; 1 papers
